Organism: Saccharomyces cerevisiae S288C
Source: Gene Ontology annotations
Aspect: molecular function
Further genes annotated only to more specific terms: 689
Evidence codes: IBA biological aspect of ancestor; IEA electronic annotation; ISS sequence or structural similarity

Genes annotated directly (3):
- DPM1 (dolichyl-phosphate beta-D-mannosyltransferase): enables, ISS
- HSP10 (Hsp10p): enables, IBA
- RPE1 (ribulose-phosphate 3-epimerase RPE1): enables, IBA

Genes annotated directly: enables, IEA (67):
- SOD2 (superoxide dismutase SOD2)
- LEE1 (Lee1p)
- BNA2 (dioxygenase BNA2)
- MOT2 (CCR4-NOT core ubiquitin-protein ligase subunit MOT2)
- CWC24 (U2-type spliceosomal complex subunit CWC24)
- ACC1 (acetyl-CoA carboxylase ACC1)
- MRP1 (mitochondrial 37S ribosomal protein mS43 MRP1)
- VPS27 (ESCRT-0 subunit protein VPS27)
- CUP1-2 (metallothionein CUP1-2)
- HFA1 (acetyl-CoA carboxylase HFA1)
- HIS4 (trifunctional histidinol dehydrogenase/phosphoribosyl-AMP cyclohydrolase/phosphoribosyl-ATP diphosphatase)
- ADH4 (alcohol dehydrogenase ADH4)
- HEM2 (porphobilinogen synthase HEM2)
- STE23 (metalloendopeptidase)
- QCR2 (ubiquinol--cytochrome-c reductase subunit 2)
- FAB1 (1-phosphatidylinositol-3-phosphate 5-kinase)
- CCS1 (copper chaperone CCS1)
- DIN7 (exodeoxyribonuclease DIN7)
- RAD16 (DNA repair protein RAD16)
- MAS2 (mitochondrial-processing protease subunit alpha)
- PEP7 (phosphatidylinositol-3-phosphate binding protein)
- CWC2 (active spliceosome conformation promoter CWC2)
- PYC2 (pyruvate carboxylase 2)
- COR1 (ubiquinol--cytochrome-c reductase subunit COR1)
- AXL1 (Axl1p)
- ATX1 (copper metallochaperone ATX1)
- ADE2 (phosphoribosylaminoimidazole carboxylase ADE2)
- PYC1 (pyruvate carboxylase 1)
- YTH1 (cleavage polyadenylation factor RNA-binding subunit YTH1)
- IMD4 (IMP dehydrogenase IMD4)
- RAD5 (DNA helicase RAD5)
- CYM1 (pitrilysin family metalloprotease)
- MAP1 (methionine aminopeptidase MAP1)
- ADE57 (bifunctional aminoimidazole ribotide synthase/glycinamide ribotide synthase)
- DUR12 (bifunctional urea carboxylase/allophanate hydrolase)
- PAN3 (PAN-complex poly(A)-binding subunit PAN3)
- CPA2 (carbamoyl-phosphate synthase (glutamine-hydrolyzing) CPA2)
- MDE1 (methylthioribulose 1-phosphate dehydratase MDE1)
- EXO1 (Rad2 family nuclease EXO1)
- CTH1 (putative mRNA-binding protein CTH1)
- MAP2 (methionine aminopeptidase)
- NUC1 (ribonuclease)
- NPY1 (NAD(+) diphosphatase)
- TMA46 (translation machinery-associated protein TMA46)
- HEL1 (E3 ubiquitin-protein ligase HEL1)
- PIB2 (Pib2p)
- MAS1 (mitochondrial processing peptidase)
- BRE1 (E3 ubiquitin-protein ligase BRE1)
- KTI11 (Kti11p)
- ARO1 (pentafunctional protein ARO1p)
- DUS3 (tRNA dihydrouridine synthase DUS3)
- RSM26 (mitochondrial 37S ribosomal protein mS42 RSM26)
- JJJ3 (Jjj3p)
- TIS11 (Tis11p)
- DDL1 (putative carboxylic ester hydrolase)
- URA2 (bifunctional carbamoylphosphate synthetase/aspartate transcarbamylase)
- PIB1 (phosphatidylinositol-3-phosphate-binding ubiquitin-protein ligase)
- IMD2 (IMP dehydrogenase IMD2)
- IMD3 (IMP dehydrogenase IMD3)
- GLO1 (lactoylglutathione lyase GLO1)
- CAR1 (arginase)
- SDD3 (Sdd3p)
- CUP1-1 (metallothionein CUP1-1)
- CCC2 (Cu(2+)-transporting P-type ATPase CCC2)
- PCA1 (cation-transporting P-type ATPase PCA1)
- SOD1 (superoxide dismutase SOD1)
- SLX8 (SUMO-targeted ubiquitin ligase complex subunit SLX8)

GO term: metal ion binding
Binding to a metal ion.
Identifier: GO:0046872
Synonyms: metal binding
Parent terms: is a cation binding
Child terms with annotated genes: magnesium ion binding (67); calcium ion binding (28); alkali metal ion binding (2); transition metal ion binding (643)
